Organism: Mus musculus
Source: MSigDB 2026.2.Mm, Mammalian Phenotype Ontology

Members (18):
- Aldh1a2 (aldehyde dehydrogenase family 1, subfamily A2)
- Bmp10 (bone morphogenetic protein 10)
- Fgfr2 (fibroblast growth factor receptor 2)
- Foxp1 (forkhead box P1)
- Gata3 (GATA binding protein 3)
- Gata4 (GATA binding protein 4)
- Hhex (hematopoietically expressed homeobox)
- Hspg2 (perlecan (heparan sulfate proteoglycan 2))
- Myh10 (myosin, heavy polypeptide 10, non-muscle)
- Pkd1 (polycystin 1, transient receptor potential channel interacting)
- Rxra (retinoid X receptor alpha)
- Shroom3 (shroom family member 3)
- Sox4 (SRY (sex determining region Y)-box 4)
- Ssr1 (signal sequence receptor, alpha)
- Tbx1 (T-box 1)
- Tbx2 (T-box 2)
- Tll1 (tolloid-like)
- Vcan (versican)

Gene set: MP_ABNORMAL_CONOTRUNCUS_MORPHOLOGY
any structural anomaly of the distal portion of the bulbus cordis that will give rise to the conus cordis, which will give rise to the outflow regions of the ventricles, and the truncus arteriosus which will be divided into proximal ends of the ascending aorta and pulmonary trunk
Exact source: MP:0010583
